GO term: hydroperoxy icosatetraenoate dehydratase activity
Species: Canis lupus familiaris
Database: Gene Ontology annotations
Description: A hydroperoxy icosatetraenoate = an oxoicosatetraenoate + H2O.
Identifier: GO:0106256
Parent terms: is a hydro-lyase activity
Aspect: molecular function
Evidence codes: IEA electronic annotation

Genes annotated directly: enables, IEA (4):
CYP1A1, CYP1A2, PTGIS, TBXAS1
